Gene list: U251MGDM
Species: Homo sapiens
Database: Harmonizome dataset DepMap CRISPR Gene Dependency
Description: Astrocytoma cell line (Cancer Dependency Map)
Link: https://depmap.org/portal/cell_line/ACH-001172
Set type: cell line
Association: gene-cell line associations by sensitivity of cell line to gene knockdown
Measurement: relative cell proliferation

Genes (129):
LDHB ECHS1 CLEC4G ATPAF2 SMCHD1 PSG9 MECR RBFA ASS1 CWF19L1 PAK4 ADGRE1 ARHGAP29 MCAT MRM3 ASL MTERF3 FOXRED1 COX16 MCTS1 NDUFAF5 SUCLG1 MRPL13 ACAD9 RMND1
ZNF638 NCOA5 MTG1 LAIR1 COX19 OXSM MRPL52 AGRP GTPBP8 NDUFAF7 MRPS18C RAD51B KIF2C GFM2 NARS2 NDUFA10 LMNB1 TFB1M MRPL1 ABCG8 FOSB NUBPL NDUFB2 MRPL22 HCCS
ZMYM4 AASDHPPT NDUFAF6 RPUSD3 NDUFV2 NDUFS7 ZNF226 IBA57 DLGAP5 UPF3B POTEC CARS2 PGLYRP1 DNAJC19 GATC DDX28 MRPS17 KLHDC7A PITRM1 ZCCHC10 FASTKD5 TMCO6 SUCLA2 SEPTIN8 NDUFA1
KSR1 CCDC51 MRPL51 NME6 MIPEP TRUB2 NFU1 COA6 ZNF236 DENND1C POLG FOXD4L5 GADD45GIP1 DARS2 CTNND1 MTIF2 SMPD3 ACACA KGD4 LMNA MRPS15 GATB PSMF1 GTPBP10 PDE12
NDUFB11 DHX30 POTEH MRPL44 MTFMT USB1 CXXC1 PCDH1 ECSIT RNF214 JTB MRM2 PINX1 MRPL3 MRPL42 CIRSR CDS2 NDUFV1 MRPL48 MRPL46 ZNF511 AURKAIP1 LOC391003 NDUFB5 DPEP2
MTERF1 C1D MRPL20 NEURL4
